Organism: Xenopus laevis
Source: Alliance of Genome Resources disease annotations
Evidence codes: IEA electronic annotation

Associated genes (4):
- atp1a3.L (ATPase, Na+/K+ transporting, alpha 3 polypeptide L homeolog): implicated via orthology, IEA based on ATP1A3 (Hsa)
- atp1a3.S (ATPase, Na+/K+ transporting, alpha 3 polypeptide S homeolog): implicated via orthology, IEA based on ATP1A3 (Hsa)
- pla2g6.L (phospholipase A2 group VI L homeolog): implicated via orthology, IEA based on PLA2G6 (Hsa)
- pla2g6.S (phospholipase A2 group VI S homeolog): implicated via orthology, IEA based on PLA2G6 (Hsa)

Disease: dystonia 12
A dystonia that is characterized by asymmetric dystonia and parkinsonism with abrupt onset in young adulthood that has material basis in autosomal dominant inheritance of heterozygous mutation in the gene encoding the alpha-3 subunit of the N,K-ATPase (ATP1A3) on chromosome 19q13.
Identifier: DOID:0090056
Synonyms: DYT12; rapid-onset dystonia-parkinsonism; RDP; TASK-SPECIFIC MOVEMENT DISORDER
Parent terms: is a autosomal dominant disease; is a dystonia
